# Mast cell, Colorectum, Colorectal cancer

Organism: Homo sapiens
Source: CellMarker 2.0
Tissue: Colorectum
Condition: Colorectal cancer

Marker genes (3):
- TPSB2 (tryptase beta 2): experiment (PMID 33898197)
- CPA3 (carboxypeptidase A3): experiment (PMID 33898197)
- TPSAB1 (tryptase alpha/beta 1): experiment (PMID 33898197)

Cell Ontology: CL:0000097
Papers: Colorectal Cancer Stem Cell States Uncovered by Simultaneous Single-Cell Analysis of Transcriptome and Telomeres. Advanced science (Weinheim, Baden-Wurttemberg, Germany) 2021 (PMID 33898197)
